Organism: Canis lupus familiaris
Source: Gene Ontology annotations
Aspect: biological process
Further genes annotated only to more specific terms: 765
Evidence codes: IEA electronic annotation

Genes annotated directly (3):
- LOC482569 (olfactory receptor 1509): involved in, IEA
- OR2C1 (olfactory receptor family 2 subfamily C member 1): involved in, IEA
- OR5AR1 (olfactory receptor family 5 subfamily AR member 1): involved in, IEA

GO term: detection of chemical stimulus involved in sensory perception
The series of events in which a chemical stimulus is received and converted into a molecular signal as part of sensory perception.
Identifier: GO:0050907
Synonyms: sensory detection of chemical stimulus; sensory detection of chemical stimulus during sensory perception; sensory perception, sensory detection of chemical stimulus; sensory perception, sensory transduction of chemical stimulus; sensory transduction of chemical stimulus; sensory transduction of chemical stimulus during sensory perception
Parent terms: is a detection of chemical stimulus; is a detection of stimulus involved in sensory perception; part of sensory perception of chemical stimulus
Child terms with annotated genes: detection of chemical stimulus involved in sensory perception of smell (737); detection of chemical stimulus involved in sensory perception of taste (30); detection of chemical stimulus involved in sensory perception of pain (1)
